Organism: Homo sapiens
Source: Harmonizome dataset Virus MINT Protein-Virus Interactions
Set type: virus
Association: protein-virus associations from curated protein interaction studies
Measurement: association by literature curation

Genes (82):
- ATP6V0A1 (ATPase H+ transporting V0 subunit a1)
- BAK1 (BCL2 antagonist/killer 1)
- BRCA1 (BRCA1 DNA repair associated)
- BRD4 (bromodomain containing 4)
- CCNA2 (cyclin A2)
- CCNE2 (cyclin E2)
- CDK1 (cyclin dependent kinase 1)
- CDK2 (cyclin dependent kinase 2)
- CDKN1A (cyclin dependent kinase inhibitor 1A)
- CEBPA (CCAAT enhancer binding protein alpha)
- CEBPB (CCAAT enhancer binding protein beta)
- CHD4 (chromodomain helicase DNA binding protein 4)
- CITED1 (Cbp/p300 interacting transactivator with ED-rich tail 1)
- CREBBP (CREB binding lysine acetyltransferase)
- CSNK2A1 (casein kinase 2 alpha 1)
- DLG1 (discs large MAGUK scaffold protein 1)
- DNAJA3 (DnaJ heat shock protein family (Hsp40) member A3)
- E2F1 (E2F transcription factor 1)
- E2F2 (E2F transcription factor 2)
- E2F3 (E2F transcription factor 3)
- E2F4 (E2F transcription factor 4)
- EP300 (EP300 lysine acetyltransferase)
- FADD (Fas associated via death domain)
- FBLN1 (fibulin 1)
- FOS (Fos proto-oncogene, AP-1 transcription factor subunit)
- FOXM1 (forkhead box M1)
- GADD45GIP1 (GADD45G interacting protein 1)
- GPS2 (G protein pathway suppressor 2)
- GTF2B (general transcription factor IIB)
- HDAC1 (histone deacetylase 1)
- HDAC2 (histone deacetylase 2)
- HLA-A (major histocompatibility complex, class I, A)
- IPO5 (importin 5)
- IRF1 (interferon regulatory factor 1)
- IRF3 (interferon regulatory factor 3)
- JUN (Jun proto-oncogene, AP-1 transcription factor subunit)
- JUNB (JunB proto-oncogene, AP-1 transcription factor subunit)
- JUND (JunD proto-oncogene, AP-1 transcription factor subunit)
- KAT2B (lysine acetyltransferase 2B)
- KPNA2 (karyopherin subunit alpha 2)
- KPNB1 (karyopherin subunit beta 1)
- MAGI1 (membrane associated guanylate kinase, WW and PDZ domain containing 1)
- MAN2B1 (mannosidase alpha class 2B member 1)
- MCM7 (minichromosome maintenance complex component 7)
- MYC (MYC proto-oncogene, bHLH transcription factor)
- NOLC1 (nucleolar and coiled-body phosphoprotein 1)
- PATZ1 (POZ/BTB and AT hook containing zinc finger 1)
- PKM (pyruvate kinase M1/2)
- POMP (proteasome maturation protein)
- POU5F1 (POU class 5 homeobox 1)
- PPP2CA (protein phosphatase 2 catalytic subunit alpha)
- PPP2R1A (protein phosphatase 2 scaffold subunit Aalpha)
- PSMC1 (proteasome 26S subunit, ATPase 1)
- PTPN3 (protein tyrosine phosphatase non-receptor type 3)
- RAN (RAN, member RAS oncogene family)
- RB1 (RB transcriptional corepressor 1)
- RBL1 (RB transcriptional corepressor like 1)
- RBL2 (RB transcriptional corepressor like 2)
- RCN2 (reticulocalbin 2)
- RPS25 (ribosomal protein S25)
- SCRIB (scribble planar cell polarity protein)
- SERTAD1 (SERTA domain containing 1)
- SIPA1L1 (signal induced proliferation associated 1 like 1)
- SIVA1 (SIVA1 apoptosis inducing factor)
- SMN1 (survival of motor neuron 1, telomeric)
- SNW1 (SNW domain containing 1)
- SRPK1 (SRSF protein kinase 1)
- TAX1BP3 (Tax1 binding protein 3)
- TBP (TATA-box binding protein)
- TFDP2 (transcription factor Dp-2)
- TINAGL1 (tubulointerstitial nephritis antigen like 1)
- TNFRSF1A (TNF receptor superfamily member 1A)
- TNPO1 (transportin 1)
- TOPBP1 (DNA topoisomerase II binding protein 1)
- TP53 (tumor protein p53)
- TP73 (tumor protein p73)
- TRIP13 (thyroid hormone receptor interactor 13)
- TSC2 (TSC complex subunit 2)
- UBE2I (ubiquitin conjugating enzyme E2 I)
- UBE3A (ubiquitin protein ligase E3A)
- UBR4 (ubiquitin protein ligase E3 component n-recognin 4)
- XRCC1 (X-ray repair cross complementing 1)

Set: Human papillomavirus type 16
